microRNA set: Acp2
Species: Mus musculus
Database: miEAA, miRTarBase mature

microRNAs (4):
mmu-miR-3470a, mmu-miR-30e-5p, mmu-miR-3087-3p, mmu-miR-136-5p
